Transcription factor: MYT1 (myelin transcription factor 1)
Species: Homo sapiens
Database: ChEA3 tissue library, brain
Content: genes co-expressed with the factor in samples of this tissue

Co-expressed genes (300):
CELSR3 L1CAM CELF3 IGLON5 INA MTCL2 TUBB3 NCAM1 APC2 SREBF2 CRMP1 CARMIL3 XKR7 CNTN2 PRRC2B PCBP4 NSG1 SEMA6C SAMD14 MDGA1 GPC2 PTPRS ACAP3 CAMSAP3 STMN2
MATCAP1 SYT4 KIF21B CBFA2T3 C14orf132 DAB2IP SEPTIN3 GDI1 TLCD3B HECTD4 GTF2IP4 SCRT1 ARHGAP33 ZMIZ1 UBA1 CACNA1H NLGN2 GDPD5 CNTFR EFNA2 MAB21L1 ASIC1 RAI1 GPSM1 PRRC2A
SRRM4 RBFOX2 RALGDS H1-0 FAM131B MICAL1 NRXN2 ATCAY CIC MAP6 RGMB ACTL6B KIF3C NISCH MAST1 SCRT2 OBSCN ATN1 DUSP8 NXPH4 CTIF FNDC5 TUBB2B DCC DOC2B
DDX17 GPRIN1 TMEM132A DPYSL3 LENG8 SPTBN2 TTBK1 EVL CEP170 SBK1 RUSC2 GNB1 BAG6 MCF2L CDK5R1 GRIK5 SHC2 NUMA1 NFASC MAPT CYP26B1 LDB1 PKD1 PPP2R5B SEZ6L2
CHGB CLIP2 FASN ELAVL4 SBF1 RP3-403A15.5 EBF3 DISP3 HDAC5 NYAP1 GRM4 SLC35E2B APBB3 GGT7 CELSR2 ATP1A3 GNAS TMEM63C PACS2 PKD1P1 NOVA2 TNPO2 WNK2 POLR2A STMN4
CADM4 ENO2 SMPD3 DCHS1 SHF TMEM151B ABCA3 GNG2 PRR36 SNN NMNAT2 ARHGEF10L ABLIM1 CLSTN3 KIF1A FAM219A MAPK8 CHN2 PODXL2 BRSK2 CACNG7 AL034550.1 MADD TMEM35A TUBB2A
TMEM132E HID1 PLPPR3 DNER KDM6B MAPK8IP3 TAGLN3 MMP24 LHX1 DPYSL5 RELN SLC9A3 FSTL5 GABRA6 MAGED4 GPRIN3 ST18 RTN1 ADD1 PLXNA3 KLC1 CALCOCO1 B4GALNT4 PRRT2 TLE2
FAT2 PRR12 KIDINS220 TRIM3 DTX1 ZSWIM8 ARHGEF2 KLC2 SHISA6 MEIS3 TSC2 MGRN1 NREP TSSK5P AVPR2 TNXB BAHCC1 GDAP1L1 AFAP1 ANO8 KCNK9 ELAVL3 MYO18A P2RX3 ADGRL1
PDZD4 MLLT11 SEZ6 NSG2 TBC1D9 CBLN3 CACNA2D2 BRSK1 FAM168A CLASP2 UBE2QL1 KIF26A PLCG1 GSE1 TSPYL4 MAPKBP1 ONECUT2 CSDC2 EIF4G2 TLR9 AP2B1 NEURL4 PLXNA1 SCRN1 BARHL1
CCDC85C EEF2 GPR45 WASH5P DTX3 MTSS2 USP20 SPOCK2 TERF2IP THSD7A DCTN1 SRCAP KSR1 GIGYF1 APBB1 RUSF1 JMJD7-PLA2G4B RUSC1 IL16 PLEKHG5 KIF5C GPR173 NGFR LHFPL4 NACAD
PIP4K2B CCDC78 RERE TRIM67 APBA2 SRCIN1 RPS6KL1 USP22 PPFIA3 LMTK3 DISP2 DYNC1H1 ARHGEF7 ZCCHC12 GRIN2C ANAPC2 CADM3 NXPH3 PHOX2B EBF1 PLXNB1 MAGED4B USP11 GMIP SPTAN1
GRIN2D TTYH3 SPPL2C MPRIP RP11-958N24.1 B4GALNT1 PPFIA4 EN2 WDR6 PRR35 AC138969.4 NHLH2 MAZ GNAO1 ZBTB18 EVI5L PSD2 SLC22A31 KCNC1 YWHAQ SKI AGAP1 RALGPS1 SLC32A1 APLP1
